Organism: Homo sapiens
Source: MSigDB 2026.2.Hs, Human Phenotype Ontology

Members (28):
- AARS1 (alanyl-tRNA synthetase 1)
- BTK (Bruton tyrosine kinase)
- CARS1 (cysteinyl-tRNA synthetase 1)
- CIITA (class II major histocompatibility complex transactivator)
- DBR1 (debranching RNA lariats 1)
- DCLRE1C (DNA cross-link repair 1C)
- ERCC2 (ERCC excision repair 2, TFIIH core complex helicase subunit)
- ERCC3 (ERCC excision repair 3, TFIIH core complex helicase subunit)
- GTF2E2 (general transcription factor IIE subunit 2)
- GTF2H5 (general transcription factor IIH subunit 5)
- IGHM (immunoglobulin heavy constant mu)
- IL21R (interleukin 21 receptor)
- IRF4 (interferon regulatory factor 4)
- JAK3 (Janus kinase 3)
- MPLKIP (M-phase specific PLK1 interacting protein)
- PIK3R1 (phosphoinositide-3-kinase regulatory subunit 1)
- PTCRA (pre T cell antigen receptor alpha)
- RAG1 (recombination activating 1)
- RAG2 (recombination activating 2)
- RFX5 (regulatory factor X5)
- RFXANK (regulatory factor X associated ankyrin containing protein)
- RFXAP (regulatory factor X associated protein)
- RNF113A (ring finger protein 113A)
- SKIC2 (SKI2 subunit of superkiller complex)
- SKIC3 (SKI3 subunit of superkiller complex)
- SP110 (SP110 nuclear body protein)
- TARS1 (threonyl-tRNA synthetase 1)
- ZAP70 (zeta chain of T cell receptor associated protein kinase 70)

Gene list: HP_PANHYPOGAMMAGLOBULINEMIA
Panhypogammaglobulinemia. A reduction in the circulating levels of all the major classes of immunoglobulin. is characterized by profound decreases in all classes of immunoglobulin with an absence of circulating B lymphocytes. [PMID:23726535]
Exact source: HP:0003139
